# Arts syndrome

Organism: Danio rerio
Source: Alliance of Genome Resources disease annotations
Evidence codes: IEA electronic annotation

An X-linked disease that is characterized by profound congenital sensorineural hearing impairment, early-onset hypotonia, delayed motor development, mild to moderate intellectual disability, ataxia, and increased risk of infection and has material basis in mutations of the PRPS1 gene.

Associated genes (5):
- pitx2 (paired-like homeodomain 2): implicated via orthology, IEA based on PITX2 (Hsa)
- prps1a (phosphoribosyl pyrophosphate synthetase 1A): implicated via orthology, IEA based on PRPS1 (Hsa)
- prps1b (phosphoribosyl pyrophosphate synthetase 1B): implicated via orthology, IEA based on PRPS1 (Hsa)
- prpsap1 (phosphoribosyl pyrophosphate synthetase-associated protein 1): implicated via orthology, IEA based on PRS1 (Sce)
- prpsap2 (phosphoribosyl pyrophosphate synthetase-associated protein 2): implicated via orthology, IEA based on PRS1 (Sce)

Identifier: DOID:0050647
Synonyms: ARTS; fatal X-linked ataxia with deafness and loss of vision; lethal ataxia-deafness-optic atrophy; lethal ataxia with deafness and optic atrophy; MRXS18; MRXSARTS
Parent terms: is a syndromic X-linked intellectual disability; is a syndrome; is a Ataxia; is a Deaf-Blind Disorders
